Organism: Homo sapiens
Source: Harmonizome dataset HMDB Metabolites of Enzymes
Set type: metabolite
Association: protein-metabolite associations by manual literature curation
Measurement: association by literature curation

Genes (34):
- PNLIPRP1 (pancreatic lipase related protein 1)
- LIPA (lipase A, lysosomal acid type)
- CPT2 (carnitine palmitoyltransferase 2)
- LIPE (lipase E, hormone sensitive type)
- MOGAT3 (monoacylglycerol O-acyltransferase 3)
- CES1 (carboxylesterase 1)
- LPL (lipoprotein lipase)
- APOC3 (apolipoprotein C3)
- SLC27A1 (solute carrier family 27 member 1)
- APOA1 (apolipoprotein A1)
- LIPC (lipase C, hepatic type)
- CPT1A (carnitine palmitoyltransferase 1A)
- MOGAT1 (monoacylglycerol O-acyltransferase 1)
- APOA5 (apolipoprotein A5)
- LIPG (lipase G, endothelial type)
- LIPF (lipase F, gastric type)
- CETP (cholesteryl ester transfer protein)
- MOGAT2 (monoacylglycerol O-acyltransferase 2)
- PNLIP (pancreatic lipase)
- APOE (apolipoprotein E)
- APOA4 (apolipoprotein A4)
- PNPLA4 (patatin like domain 4, phospholipase and triacylglycerol lipase)
- DGAT2 (diacylglycerol O-acyltransferase 2)
- DGAT1 (diacylglycerol O-acyltransferase 1)
- MGLL (monoglyceride lipase)
- CD36 (CD36 molecule (CD36 blood group))
- PNLIPRP2 (pancreatic lipase related protein 2 (gene/pseudogene))
- CPT1B (carnitine palmitoyltransferase 1B)
- APOB (apolipoprotein B)
- P4HB (prolyl 4-hydroxylase subunit beta)
- CEL (carboxyl ester lipase)
- PLB1 (phospholipase B1)
- MTTP (microsomal triglyceride transfer protein)
- PNPLA3 (patatin like domain 3, 1-acylglycerol-3-phosphate O-acyltransferase)

Set: TG(15:0/18:3(9Z,12Z,15Z)/22:5(4Z,7Z,10Z,13Z,16Z))
Link: http://www.hmdb.ca/metabolites/HMDB43648
